# PC(18:3(9Z,12Z,15Z)/24:0)

Organism: Homo sapiens
Source: Harmonizome dataset HMDB Metabolites of Enzymes
Set type: metabolite
Association: protein-metabolite associations by manual literature curation
Measurement: association by literature curation

Genes (77):
- ABCB4 (ATP binding cassette subfamily B member 4)
- APOA5 (apolipoprotein A5)
- ARFGAP1 (ARF GTPase activating protein 1)
- ATP10A (ATPase phospholipid transporting 10A (putative))
- ATP10B (ATPase phospholipid transporting 10B (putative))
- ATP10D (ATPase phospholipid transporting 10D (putative))
- ATP11A (ATPase phospholipid transporting 11A)
- ATP11B (ATPase phospholipid transporting 11B (putative))
- ATP11C (ATPase phospholipid transporting 11C (ATP11C blood group))
- ATP8A1 (ATPase phospholipid transporting 8A1)
- ATP8A2 (ATPase phospholipid transporting 8A2)
- ATP8B1 (ATPase phospholipid transporting 8B1)
- ATP8B2 (ATPase phospholipid transporting 8B2)
- ATP8B3 (ATPase phospholipid transporting 8B3)
- ATP8B4 (ATPase phospholipid transporting 8B4 (putative))
- ATP9A (ATPase phospholipid transporting 9A)
- BDH1 (3-hydroxybutyrate dehydrogenase 1)
- CEPT1 (choline/ethanolamine phosphotransferase 1)
- CHKA (choline kinase alpha)
- CHPT1 (choline phosphotransferase 1)
- CLC (Charcot-Leyden crystal galectin)
- LCAT (lecithin-cholesterol acyltransferase)
- LPCAT1 (lysophosphatidylcholine acyltransferase 1)
- LPCAT2 (lysophosphatidylcholine acyltransferase 2)
- LPCAT3 (lysophosphatidylcholine acyltransferase 3)
- LRAT (lecithin retinol acyltransferase)
- LYPLA1 (lysophospholipase 1)
- LYPLA2 (lysophospholipase 2)
- MOGAT2 (monoacylglycerol O-acyltransferase 2)
- PCTP (phosphatidylcholine transfer protein)
- PCYT1A (phosphate cytidylyltransferase 1A, choline)
- PCYT1B (phosphate cytidylyltransferase 1B, choline)
- PEBP1 (phosphatidylethanolamine binding protein 1)
- PEBP4 (phosphatidylethanolamine binding protein 4)
- PEMT (phosphatidylethanolamine N-methyltransferase)
- PITPNA (phosphatidylinositol transfer protein alpha)
- PITPNB (phosphatidylinositol transfer protein beta)
- PITPNM1 (phosphatidylinositol transfer protein membrane associated 1)
- PITPNM2 (phosphatidylinositol transfer protein membrane associated 2)
- PITPNM3 (PITPNM family member 3)
- PLA2G10 (phospholipase A2 group X)
- PLA2G12A (phospholipase A2 group XIIA)
- PLA2G12B (phospholipase A2 group XIIB)
- PLA2G15 (phospholipase A2 group XV)
- PLA2G1B (phospholipase A2 group IB)
- PLA2G2A (phospholipase A2 group IIA)
- PLA2G2C (phospholipase A2 group IIC)
- PLA2G2D (phospholipase A2 group IID)
- PLA2G2E (phospholipase A2 group IIE)
- PLA2G2F (phospholipase A2 group IIF)
- PLA2G3 (phospholipase A2 group III)
- PLA2G4A (phospholipase A2 group IVA)
- PLA2G4B (phospholipase A2 group IVB)
- PLA2G4C (phospholipase A2 group IVC)
- PLA2G4D (phospholipase A2 group IVD)
- PLA2G4E (phospholipase A2 group IVE)
- PLA2G4F (phospholipase A2 group IVF)
- PLA2G5 (phospholipase A2 group V)
- PLA2G6 (phospholipase A2 group VI)
- PLB1 (phospholipase B1)
- PLCD3 (phospholipase C delta 3)
- PLD1 (phospholipase D1)
- PLD2 (phospholipase D2)
- PLD3 (phospholipase D family member 3)
- PLD4 (phospholipase D family member 4)
- PLD6 (phospholipase D family member 6)
- PLSCR1 (phospholipid scramblase 1)
- PLSCR2 (phospholipid scramblase 2)
- PLSCR3 (phospholipid scramblase 3)
- PLSCR4 (phospholipid scramblase 4)
- PLSCR5 (phospholipid scramblase family member 5)
- PLTP (phospholipid transfer protein)
- PNPLA6 (patatin like domain 6, lysophospholipase)
- PTDSS1 (phosphatidylserine synthase 1)
- SCGB1A1 (secretoglobin family 1A member 1)
- SGMS1 (sphingomyelin synthase 1)
- SGMS2 (sphingomyelin synthase 2)

Link: http://www.hmdb.ca/metabolites/HMDB08223
